Set: Alpha-ketoglutarate dehydrogenase deficiency
Species: Homo sapiens
Database: Enrichr library Rare Diseases AutoRIF ARCHS4 Predictions
Set type: genes associated with a disease
Resource: https://amp.pharm.mssm.edu/geneshot/

Genes (200):
AARSD1, ACAA2, ACAT1, APOBEC3D, APOO, ARHGEF10, ART3, ATF6, ATP5F1A, ATP5F1C, ATP5IF1, ATP5MC1, ATP5MG, ATP5PB, ATP5PF, ATP5PO, BCCIP, BOLA2B, BPNT1, BRIX1, C1orf174, CCDC43, CCNC, CEACAM22P, CFAP251,
CHCHD1, CHCHD4, CIAO2A, CINP, CMB9-22P13.1, CNPY2, CNR2, COA6, COA8, COG8, COMMD4, COPS3, COX17, COX4I1, COX5B, COX6A1, COX7B, CTD-2062F14.2, CTD-2521M24.4, CUTC, CYCS, EEF1E1, EIF2B3, EIF3K, EIF3M,
EMC4, EXOSC3, EXOSC7, EXOSC8, FASLG, FEM1A, FKBP3, FKBP9P1, FMC1, FSD2, FUT1, GCM1, GSTO2, GTF2A2, GTF3C6, HADH, HAX1, HDDC2, IDNK, KB-1980E6.2, KBTBD12, KGD4, LRRC2, LSM12, LSM3,
LSM5, LYRM7, MCEE, MDH1, MDH2, MESP1, METTL5, MFN1, MICOS10, MIX23, MOGAT3, MRPL14, MRPL15, MRPL20, MRPL21, MRPL22, MRPL36, MRPL39, MRPL40, MRPL47, MRPL57, MRPS10, MRPS15, MRPS17, MRPS23,
MRPS24, MRPS28, MRPS31, MTFMT, MTHFS, NDUFA7, NDUFA9, NDUFAB1, NDUFAF2, NDUFB3, NDUFB4, NDUFB6, NDUFB9, NDUFS6, NDUFV2, NHP2, NIF3L1, NUBPL, NUDT19, PAM16, PARK7, PDCD5, PDHB, PDZD7, PHKG1,
PIF1, POLR1C, POLR3K, PPA1, PPARG, PRDX3, PRDX4, PSMA3, PSMB2, PSMB5, PSMB6, PSMG1, PTS, RNF122, RNF125, RP11-154D6.2, RP11-24B13.2, RP11-329N22.2, RP11-354K4.1, RP11-484L7.1, RP11-515E23.1, RP11-628J14.1, RP11-864N7.2, RP5-928E24.4, RWDD1,
SALL4, SDHAF3, SDHB, SDHD, SF3B5, SH3BGR, SKP1, SLC25A4, SLC25A5, SLC36A2, SLIRP, SNRNP25, SNRPA1, SNRPC, SNRPD3, SNU13, SPAG7, SPCS1, SRGAP1, SRP19, SSBP1, TAF9, TCF23, TIMM13, TIMM21,
TIMM23, TIMM8A, TIMM8B, TMEM126A, TMEM14B, TMEM14C, TOMM22, TOMM5, TSFM, TSLIG1, TSPYL1, TTL, TXN2, UBE2N, UQCC3, UQCR10, UQCR11, UQCRFS1, UQCRH, UQCRQ, UTP11, VDAC1P8, VDAC2, ZNF493, ZNG1B
